Pathway: BIOCARTA_HIVNEF_PATHWAY
Species: Homo sapiens
Database: MSigDB C2, Enrichment Map gene sets

Genes (43):
- ACTG1 (actin gamma 1)
- APAF1 (apoptotic peptidase activating factor 1)
- ARHGDIB (Rho GDP dissociation inhibitor beta)
- BAG4 (BAG cochaperone 4)
- BCL2 (BCL2 apoptosis regulator)
- BIRC2 (baculoviral IAP repeat containing 2)
- BIRC3 (baculoviral IAP repeat containing 3)
- CASP2 (caspase 2)
- CASP3 (caspase 3)
- CASP6 (caspase 6)
- CASP8 (caspase 8)
- CASP9 (caspase 9)
- CDK11A (cyclin dependent kinase 11A)
- CHUK (component of inhibitor of nuclear factor kappa B kinase complex)
- CRADD (CARD and death domain containing adaptor protein)
- DFFA (DNA fragmentation factor subunit alpha)
- DFFB (DNA fragmentation factor subunit beta)
- FADD (Fas associated via death domain)
- FASLG (Fas ligand)
- LMNA (lamin A/C)
- LMNB2 (lamin B2)
- MAP3K1 (mitogen-activated protein kinase kinase kinase 1)
- MAP3K14 (mitogen-activated protein kinase kinase kinase 14)
- MAP3K5 (mitogen-activated protein kinase kinase kinase 5)
- MAPK8 (mitogen-activated protein kinase 8)
- MDM2 (MDM2 proto-oncogene)
- NFKB1 (nuclear factor kappa B subunit 1)
- NFKBIA (NFKB inhibitor alpha)
- NUMA1 (nuclear mitotic apparatus protein 1)
- PARP1 (poly(ADP-ribose) polymerase 1)
- PRKDC (protein kinase, DNA-activated, catalytic subunit)
- PSEN1 (presenilin 1)
- PSEN2 (presenilin 2)
- RB1 (RB transcriptional corepressor 1)
- RELA (RELA proto-oncogene, NF-kB subunit)
- RIPK1 (receptor interacting serine/threonine kinase 1)
- SPTAN1 (spectrin alpha, non-erythrocytic 1)
- TNF (tumor necrosis factor)
- TNFRSF1A (TNF receptor superfamily member 1A)
- TNFRSF1B (TNF receptor superfamily member 1B)
- TRADD (TNFRSF1A associated via death domain)
- TRAF1 (TNF receptor associated factor 1)
- TRAF2 (TNF receptor associated factor 2)
